# receptor signaling protein tyrosine kinase activator activity

Organism: Homo sapiens
Source: Gene Ontology annotations
Aspect: molecular function
Evidence codes: IBA biological aspect of ancestor; IDA direct assay; IEA electronic annotation

Binds to and increases the activity of a receptor signaling protein tyrosine kinase.

Genes annotated directly (5):
- ALK (ALK receptor tyrosine kinase): enables, IDA PMID:30061385; IDA PMID:34646012; IEA
- ALKAL1 (ALK and LTK ligand 1): enables, IDA PMID:26418745; IDA PMID:34646012; IDA PMID:34819673; IEA; 1 more
- ALKAL2 (ALK and LTK ligand 2): enables, IDA PMID:26418745; IDA PMID:30061385; IDA PMID:34646012; IDA PMID:34819673; 2 more
- CCL5 (C-C motif chemokine ligand 5): enables, IDA PMID:10488085
- LTK (leukocyte receptor tyrosine kinase): enables, IDA PMID:30061385; IEA

Identifier: GO:0030298
Synonyms: receptor signalling protein tyrosine kinase activator activity
Parent terms: is a protein tyrosine kinase activator activity
